# Takotsubo Cardiomyopathy

Organism: Homo sapiens
Source: DisGeNET, all sources
Class: Disease or Syndrome

Score 0.1 to 0.3 (1):
PPARGC1A

Score below 0.1, mostly text-mined (43):
GRK5, ADRB1, ESR1, IL6, BAG3, ADRB2, GRK2, CD33, CTRL, ACE, EGF, ERBB2, ESR2, FLNA, FMR1, FSHMD1A, GLS, NR4A1, IL2, LPA, MMP8, MPST, NPY, NPPB, SERPINE1,
PLN, PRD, SDC1, SHBG, STXBP1, TLR2, TLR4, TNNI3, VWF, SELENBP1, TLR6, METAP2, SMUG1, NOX4, CCHCR1, PPP6R3, FSD1, FSD1L

UMLS: C1739395
